Organism: Homo sapiens
Source: CellMarker 2.0
Tissue: Placenta
Condition: normal

Marker genes (2):
- Cytokeratin: experiment (PMID 2022703)
- Cytokeratin-7: experiment (PMID 25904157)

Cell type: Epithelial cell, Placenta
Cell Ontology: CL:0000066
Papers: The localization and distribution of corticotropin-releasing hormone in the human placenta and fetal membranes throughout gestation. The Journal of clinical endocrinology and metabolism 1991 (PMID 2022703) | The invasive phenotype of placenta accreta extravillous trophoblasts associates with loss of E-cadherin. Placenta 2015 (PMID 25904157)
